Gene list: melanocyte apoptotic process (GO:1902362)
Species: Danio rerio
Database: FishEnrichr library GO Biological Process GeneRIF Predicted zscore
Set type: genes predicted for the term from their co-expression with genes already linked to it

Genes (116):
hes6, nog1, efnb2b, chrd, nolc1, vangl2, dkc1, ezh2, hspb1, sox3, id1, wnt5b, dbt, cenpw, sall4, yap1, apela, e2f7, utp25, cdkn1ca, itga5, snai1a, hes3, gh1, her8a,
hdac1, pip5k1aa, bmp2b, gsc, nucleolin, vrtn, foxi1, dhx16, foxa3, ccnd1, esco2, ddx39ab, etv4, pou5f3, ctcf, nom1, vox, dhfr, dpy30, gspt1l, slc43a1a, tbxta, sox19a, sae1, snw1,
panx1a, sp5l, actl6a, metap2b, dld, ryk, ruvbl2, pcna, nop10, sox11b, ybx1, rap1aa, plrg1, dvl2, fbl, lbr, prps1a, sec13, cdt1, carm1, stm, foxh1, prim1, sfrp1a, hcfc1a,
irx7, smo, arf1, her1, wee1, eif4ebp3l, gpc4, smarca4a, tbx16, mych, ncaph, gata6, kri1, fgf8a, cdx4, akap12b, ddx27, ttk, ssrp1a, tdgf1, ror2, gar1, rac1a, pes1, smtlb,
rad21a, sox11a, snu13b, qkia, wnt11, asb11, tor1, fzd7a, elavl1a, amotl2a, fgfr1a, alcamb, lft1, selenoh, slc16a1b, ajuba
